GO Biological Process 2026
Organism: Homo sapiens
Source: Enrichr
Each entry lists genes annotated to a Gene Ontology biological process.

AP3B1, AP3B2, AP3D1, AP3M1, AP3M2, AP3S1, AP3S2 (Clathrin-coated Vesicle Cargo Loading, AP-3-mediated (GO:0035654))
APOBEC3A, APOBEC3B, APOBEC3C, APOBEC3D, APOBEC3F, APOBEC3H (Clearance of Foreign Intracellular DNA (GO:0044355))
APOBEC3A, APOBEC3B, APOBEC3C, APOBEC3D, APOBEC3F, APOBEC3H (Clearance of Foreign Intracellular Nucleic Acids (GO:0099046))
BSG, CD200, SLC12A2, TLR2, TLR4 (Regulation of Matrix Metallopeptidase Secretion (GO:1904464))
CSF2RB, FCER1G, IL3, IL3RA, JAK2, STAT5A, SYK (Interleukin-3-mediated Signaling Pathway (GO:0038156))
COL4A2, COL4A6, DDR1, DDR2, GP6, UBASH3B (Collagen-activated Tyrosine Kinase Receptor Signaling Pathway (GO:0038063))
EPB41, FGF10, KCNQ1, NEUROD1, OPRK1 (Regulation of Digestive System Process (GO:0044058))
BICD1, RAB11B, RAB3A, TMEM167A, TMEM167B, TRAPPC11 (Constitutive Secretory Pathway (GO:0045054))
CDHR2, FAP, LATS2, NF2, PAK1, PTPRJ, SMO, STK3 (Contact Inhibition (GO:0060242))
ATP7A, ATP7B, SLC31A1, SLC31A2, STEAP2, STEAP3, STEAP4 (Copper Ion Import (GO:0015677))
MEF2C, MTSS1, PAX2, PAX8, SALL1, SIX2 (Epithelial Cell Differentiation Involved in Kidney Development (GO:0035850))
ECE1, GATA3, NIPBL, SHROOM2, STRA6, TBX1 (Ear Development (GO:0043583))
LRP2, NOTCH1, NRP1, SPRED1, TBX1, TGFBR1, TGFBR3, VEGFA (Coronary Vasculature Morphogenesis (GO:0060977))
DLG1, EZR, KANK1, KIF21A, PPFIA1, PPFIBP1, TRPV4 (Cortical Microtubule Organization (GO:0043622))
CACNA1H, CYP11B1, CYP11B2, CYP17A1, CYP21A2 (Cortisol Biosynthetic Process (GO:0034651))
CACNA1H, CYP11A1, CYP11B1, CYP11B2, CYP17A1, CYP21A2, HSD11B2 (Cortisol Metabolic Process (GO:0034650))
CYP2A13, CYP2A6, CYP2A7, CYP2D6, UGT1A7, UGT1A8 (Coumarin Metabolic Process (GO:0009804))
CR1, PRELID1, PSENEN, SEMG1, SEMG2, VSIR (Positive Regulation of Endopeptidase Activity (GO:0010950))
AMBP, CYP2S1, CYP2U1, CYP2W1, CYP3A43, CYP4F11 (Cytochrome Metabolic Process (GO:1903604))
NOVA2, RASA1, SART3, TUT1, USP15, ZBTB48 (Regulation of Nucleobase-Containing Compound Metabolic Process (GO:0019219))
ANLN, DAAM2, KANK1, KANK2, ROCK1, TESK1 (Podocyte Cell Migration (GO:0090521))
HELQ, RAD52, RBBP8, RNF138, SLX1A, SLX4 (DNA Double-Strand Break Processing Involved in Repair via Single-Strand Annealing (GO:0010792))
BLM, DNA2, HMGB1, HMGB2, HMGB3, HNRNPA2B1, MTERF1, WRN (DNA Geometric Change (GO:0032392))
CBS, DCTPP1, GLRX2, NUDT1, NUDT15 (DNA Protection (GO:0042262))
BRCA2, DMC1, RAD51, RAD51C, SFR1, SWI5 (DNA Recombinase Assembly (GO:0000730))
HELB, POLA1, POLA2, PRIM1, PRIM2 (DNA Replication, Synthesis of Primer (GO:0006269))
BARD1, BRCA1, EXO1, MRE11, NBN, RAD50, RBBP8, SAMHD1 (DNA Strand Resection Involved in Replication Fork Processing (GO:0110025))
CDH23, CLRN1, MYO7A, PCDH15, USH1C, USH1G (Equilibrioception (GO:0050957))
ADRA2A, ADRA2B, ADRA2C, CHGA, SYT11, SYT4 (Negative Regulation of Catecholamine Secretion (GO:0033604))
DCTD, DUT, SHMT1, TK1, TYMS (DTMP Biosynthetic Process (GO:0006231))
DCTD, DUT, NT5C, NT5C3A, NT5M, SHMT1, TYMS, UPP2 (DTMP Metabolic Process (GO:0046073))
DCTD, DUT, NT5C3A, NT5M, UPP2 (DUMP Metabolic Process (GO:0046078))
CCDC78, CDC20B, CEP152, CEP63, DEUP1, PLK4 (De Novo Centriole Assembly (GO:0097742))
CCDC78, CEP152, CEP63, DEUP1, PLK4 (De Novo Centriole Assembly Involved in Multi-Ciliated Epithelial Cell Differentiation (GO:0098535))
DCP1A, DCP1B, EDC3, EDC4, PNRC2 (Deadenylation-independent Decapping of Nuclear-Transcribed mRNA (GO:0031087))
ABCA12, AKNA, CDSN, METTL3, SPI1, TRPV4, YTHDF2 (Delamination (GO:0060232))
CHRNA7, NRP1, PHACTR1, PTN, SEMA3A, TAOK2, ZNF365 (Dendrite Arborization (GO:0140059))
MBD4, NEIL1, NEIL2, NTHL1, OGG1, SMUG1, TDG, UNG (Depyrimidination (GO:0045008))
CDH1, DSG2, DSG3, JUP, PKP1, PKP2, PKP3, PRKCA (Desmosome Assembly (GO:0002159))
AXL, KAT7, NFIL3, PBX1, PIK3CD, PTPRC, RABL3, TOX (Natural Killer Cell Differentiation (GO:0001779))
